Organism: Schizosaccharomyces pombe
Source: Gene Ontology annotations
Aspect: biological process
Evidence codes: IMP mutant phenotype

Genes annotated directly (5):
- ade2 (adenylosuccinate synthetase Ade2): involved in, IMP PMID:1448066
- gcs1 (glutamate-cysteine ligase Gcs1): involved in, IMP PMID:8619315
- gsa1 (glutathione synthetase large and small subunit Gsa1): involved in, IMP PMID:10219997
- hmt2 (sulfide-quinone oxidoreductase): involved in, IMP PMID:11679064
- pcs2 (phytochelatin synthetase): involved in, IMP PMID:12905027

Further genes annotated to more specific terms (2):
- abc2 (ATP-binding cassette glutathione S-conjugate transporter Abc2)
- hmt1 (vacuolar phytochelatin and glutathione S-conjugate ABC family transmembrane transporter Hmt1)

GO term: cellular response to cadmium ion
Any process that results in a change in state or activity of a cell (in terms of movement, secretion, enzyme production, gene expression, etc.) as a result of a cadmium (Cd) ion stimulus.
Identifier: GO:0071276
Synonyms: cellular response to cadmium
Parent terms: is a response to cadmium ion; is a cellular response to metal ion
Child terms with annotated genes: cellular detoxification of cadmium ion (6)
